46,XY partial gonadal dysgenesis ORPHA:251510
Homo sapiens, Enrichr library Orphanet Augmented 2021

Set type: genes associated with a disease
Resource: http://www.orphadata.org/

Genes (111):
AADAT, AC243790, ADGRL2, ADRA2C, AFP, AGBL5, ALX1, AMHR2, ANLN, ASPM, BAMBI, BUB1B, C1QL4, CBX2, CCT2, CDC25A, CDC25C, CENPF, CKAP5, CLGN, COL2A1, CSE1L, CSNK2A1, DEPDC1, DHX37,
DLGAP5, DMRT3, DNAH14, DNMT3B, DUSP9, ELOVL2, ENAH, EXO1, FBXL21P, FRAS1, GATA4, GCSH, GMPS, GPC3, GPC6, HAND1, HDAC2, HFM1, HMGB3, HOXD13, HSPA4, HSPD1, IGF2BP1, IRS4, ISM2,
JADE3, KDM1A, KIF14, KIF20A, KIF4A, KIF7, KLHL23, LHX1, LIN28B, LRP4, LRP6, MAP3K1, MCM10, MCM4, MEIS2, MEX3A, MSH6, MTHFD1, MYH10, NBEAP3, NR0B1, NR5A1, OBSL1, ONECUT2, PAICS,
PARD3, PHGDH, PLAC1, PPAT, PRAME, PRC1, PRKDC, PRTG, PTPN11, RAD54L, RCOR2, SCML2, SMAD5, SMARCA1, SMO, SOX9, SPSB4, SRY, TBX20, TEAD4, TET1, TEX15, TICRR, TMEFF1, TOP2A,
TPX2, TTK, TUBB2B, VAMP7, WASF1, WT1, WWOX, ZFPM2, ZIC2, ZNF280A, ZNF887P
